# decreased susceptibility to induced arthritis

Organism: Mus musculus (genes given as human orthologs)
Source: Harmonizome dataset MPO Gene-Phenotype Associations
Set type: phenotype
Association: gene-phenotype associations from phenotyping studies of knockout mice
Measurement: association by various assays depending on phenotype

less likely to be stricken with changes in the synovial membranes and thickening of articular structures, widespread degeneration of the collagen fibers in connective tissues, and by atrophy and rarefaction of bony structures that are induced by inflammatory responses caused by chemical or mechanical agents (Mammalian Phenotype Ontology, MP_0003436)

Genes (54):
- ACAN (aggrecan)
- ADAM8 (ADAM metallopeptidase domain 8)
- ADAMTS5 (ADAM metallopeptidase with thrombospondin type 1 motif 5)
- AIF1 (allograft inflammatory factor 1)
- ALOX5AP (arachidonate 5-lipoxygenase activating protein)
- BMX (BMX non-receptor tyrosine kinase)
- C3 (complement C3)
- CD1D (CD1d molecule)
- CD44 (CD44 molecule (IN blood group))
- CD69 (CD69 molecule)
- CDKN1A (cyclin dependent kinase inhibitor 1A)
- CFB (complement factor B)
- CFP (complement factor properdin)
- CLEC5A (C-type lectin domain containing 5A)
- CTSS (cathepsin S)
- CXCR2 (C-X-C motif chemokine receptor 2)
- DUSP2 (dual specificity phosphatase 2)
- F2 (coagulation factor II, thrombin)
- F2RL1 (F2R like trypsin receptor 1)
- FCGR1A (Fc gamma receptor Ia)
- FCGR2A (Fc gamma receptor IIa)
- FCGR3A (Fc gamma receptor IIIa)
- GPSM3 (G protein signaling modulator 3)
- IL1R1 (interleukin 1 receptor type 1)
- IL6 (interleukin 6)
- IRF1 (interferon regulatory factor 1)
- KIT (KIT proto-oncogene, receptor tyrosine kinase)
- KSR1 (kinase suppressor of ras 1)
- LTA (lymphotoxin alpha)
- LTB4R (leukotriene B4 receptor)
- LTB4R2 (leukotriene B4 receptor 2)
- MMP9 (matrix metallopeptidase 9)
- MYD88 (MYD88 innate immune signal transduction adaptor)
- NDST2 (N-deacetylase and N-sulfotransferase 2)
- NFKBIB (NFKB inhibitor beta)
- NOD2 (nucleotide binding oligomerization domain containing 2)
- PGLYRP2 (peptidoglycan recognition protein 2)
- PIK3CD (phosphatidylinositol-4,5-bisphosphate 3-kinase catalytic subunit delta)
- PIK3CG (phosphatidylinositol-4,5-bisphosphate 3-kinase catalytic subunit gamma)
- PLAU (plasminogen activator, urokinase)
- PLCG2 (phospholipase C gamma 2)
- PTGER4 (prostaglandin E receptor 4)
- PTGS1 (prostaglandin-endoperoxide synthase 1)
- PTGS2 (prostaglandin-endoperoxide synthase 2)
- RASGRP4 (RAS guanyl releasing protein 4)
- SYVN1 (synoviolin 1)
- TLR4 (toll like receptor 4)
- TNF (tumor necrosis factor)
- TNFSF13 (TNF superfamily member 13)
- TNFSF15 (TNF superfamily member 15)
- TPSAB1 (tryptase alpha/beta 1)
- TYK2 (tyrosine kinase 2)
- TYROBP (transmembrane immune signaling adaptor TYROBP)
- ZAP70 (zeta chain of T cell receptor associated protein kinase 70)

Link: http://www.informatics.jax.org/searches/Phat.cgi?id=MP:0003436
